GO term: phenylethylamine catabolic process
Species: Bos taurus
Database: Gene Ontology annotations
Description: The chemical reactions and pathways resulting in the breakdown of phenylethylamine, an amine with pharmacological properties similar to those of amphetamine, occurs naturally as a neurotransmitter in the brain, and is present in chocolate and oil of bitter almonds.
Identifier: GO:0019607
Synonyms: phenylethylamine breakdown; phenylethylamine catabolism; phenylethylamine degradation
Parent terms: is a biogenic amine catabolic process; is a phenylethylamine metabolic process; is a primary amino compound catabolic process
Aspect: biological process
Evidence codes: IBA biological aspect of ancestor

Genes annotated directly (2):
- MAOB (monoamine oxidase B): involved in, IBA
- MAOA (monoamine oxidase A): involved in, IBA
